# hypotrichosis 7

Organism: Rattus norvegicus
Source: Alliance of Genome Resources disease annotations
Evidence codes: IEA electronic annotation

A hypotrichosis that has material basis in a autosomal recessive mutation of the LIPH gene on chromosome 3q27.2.

Associated genes (1):
- Liph (lipase H): implicated via orthology, IEA based on LIPH (Hsa)

Identifier: DOID:0110704
Synonyms: alopecia universalis congenita, Mari type; Hypotrichosis, Localized, Autosomal Recessive, 2; HYPT7; LAH2; LIPH-RELATED CONDITION; total hypotrichosis, Mari type
Parent terms: is a autosomal recessive disease; is a hypotrichosis; is a alopecia
